R8 cell development (GO:0045463)
Drosophila melanogaster, FlyEnrichr library GO Biological Process GeneRIF

Set type: genes linked to the term through PubMed papers that mention both

Genes (18):
- E(spl)m8-HLH (Enhancer of split m8, helix-loop-helix)
- gogo (golden goal)
- oc (ocelliless)
- fra (frazzled)
- N (Notch)
- stan (starry night)
- rho (rhomboid)
- wg (wingless)
- wgn (wengen)
- Actbeta (Activin-beta)
- gro (groucho)
- BEAF-32 (Boundary element-associated factor of 32kD)
- dpp (decapentaplegic)
- yki (yorkie)
- Moe (Moesin)
- Egfr (Epidermal growth factor receptor)
- hpo (hippo)
- net (net)
